Organism: Mus musculus
Source: Gene Ontology annotations
Aspect: molecular function
Evidence codes: IBA biological aspect of ancestor; IDA direct assay; IEA electronic annotation; ISO sequence orthology; ISS sequence or structural similarity

Genes annotated directly (2):
- Got1 (glutamic-oxaloacetic transaminase 1, soluble): enables, IDA (occurs in liver) PMID:3242498
- Pisd: enables, IEA; ISS; IBA; ISO

GO term: phosphatidylserine decarboxylase activity
Catalysis of the reaction: H+ + phosphatidyl-L-serine = CO2 + phosphatidylethanolamine.
Identifier: GO:0004609
Parent terms: is a carboxy-lyase activity
